Organism: Homo sapiens
Source: Harmonizome dataset HPO Gene-Disease Associations
Set type: phenotype
Association: gene-phenotype associations by mapping disease genes to disease phenotypes
Measurement: association by data aggregation

Genes (81):
- GLI2 (GLI family zinc finger 2)
- CA2 (carbonic anhydrase 2)
- CLIP2 (CAP-Gly domain containing linker protein 2)
- KDM6A (lysine demethylase 6A)
- RUNX2 (RUNX family transcription factor 2)
- SEMA3E (semaphorin 3E)
- GNAI3 (G protein subunit alpha i3)
- UBB (ubiquitin B)
- PRKAR1A (protein kinase cAMP-dependent type I regulatory subunit alpha)
- LRP5 (LDL receptor related protein 5)
- SLC39A13 (solute carrier family 39 member 13)
- ERCC6 (ERCC excision repair 6, chromatin remodeling factor)
- ASPH (aspartate beta-hydroxylase)
- ERCC8 (ERCC excision repair 8, CSA ubiquitin ligase complex subunit)
- POLR1D (RNA polymerase I and III subunit D)
- OCRL (OCRL inositol polyphosphate-5-phosphatase)
- PTPN11 (protein tyrosine phosphatase non-receptor type 11)
- FRAS1 (Fraser extracellular matrix complex subunit 1)
- ATR (ATR checkpoint kinase)
- SMAD3 (SMAD family member 3)
- SOST (sclerostin)
- TBL2 (transducin beta like 2)
- LIMK1 (LIM domain kinase 1)
- PTCH1 (patched 1)
- THOC6 (THO complex subunit 6)
- TRPS1 (transcriptional repressor GATA binding 1)
- RPS6KA3 (ribosomal protein S6 kinase A3)
- FAT4 (FAT atypical cadherin 4)
- RAPSN (receptor associated protein of the synapse)
- POLR1C (RNA polymerase I and III subunit C)
- BCOR (BCL6 corepressor)
- BAZ1B (bromodomain adjacent to zinc finger domain 1B)
- CHRNE (cholinergic receptor nicotinic epsilon subunit)
- WNT5A (Wnt family member 5A)
- DCHS1 (dachsous cadherin-related 1)
- PTEN (phosphatase and tensin homolog)
- FGF3 (fibroblast growth factor 3)
- GPC3 (glypican 3)
- PDE4D (phosphodiesterase 4D)
- WNT10A (Wnt family member 10A)
- FGFR2 (fibroblast growth factor receptor 2)
- CYP1B1 (cytochrome P450 family 1 subfamily B member 1)
- CHD7 (chromodomain helicase DNA binding protein 7)
- FREM2 (FRAS1 related extracellular matrix 2)
- FLNA (filamin A)
- NOTCH2 (notch receptor 2)
- TCOF1 (treacle ribosome biogenesis factor 1)
- PCYT1A (phosphate cytidylyltransferase 1A, choline)
- PLCB4 (phospholipase C beta 4)
- MUSK (muscle associated receptor tyrosine kinase)
- ENAM (enamelin)
- PORCN (porcupine O-acyltransferase)
- EP300 (EP300 lysine acetyltransferase)
- RFC2 (replication factor C subunit 2)
- RAI1 (retinoic acid induced 1)
- FOXC1 (forkhead box C1)
- SH3PXD2B (SH3 and PX domains 2B)
- PAX1 (paired box 1)
- SOS1 (SOS Ras/Rac guanine nucleotide exchange factor 1)
- TGFB2 (transforming growth factor beta 2)
- FERMT1 (FERM domain containing kindlin 1)
- SHANK3 (SH3 and multiple ankyrin repeat domains 3)
- CHRNB1 (cholinergic receptor nicotinic beta 1 subunit)
- SACK1H (scaffolding CK1 anchoring protein H)
- BRAF (B-Raf proto-oncogene, serine/threonine kinase)
- GTF2IRD1 (GTF2I repeat domain containing 1)
- GTF2I (general transcription factor IIi)
- HDAC9 (histone deacetylase 9)
- OFD1 (OFD1 centriole and centriolar satellite protein)
- GNAS (GNAS complex locus)
- IRX5 (iroquois homeobox 5)
- PITX2 (paired like homeodomain 2)
- PAX6 (paired box 6)
- ROR2 (ROR family WNT receptor 2)
- PIK3R1 (phosphoinositide-3-kinase regulatory subunit 1)
- ELN (elastin)
- CREBBP (CREB binding lysine acetyltransferase)
- SKI (SKI proto-oncogene)
- RAB40AL (RAB40A like)
- AMER1 (APC membrane recruitment protein 1)
- GRIP1 (glutamate receptor interacting protein 1)

Set: dental malocclusion
Dental malocclusion refers to an abnormality of the occlusion, or alignment, of the teeth and the way the upper and lower teeth fit together, resulting in overcrowding of teeth or in abnormal bite patterns. (Human Phenotype Ontology, HP_0000689)
Link: http://compbio.charite.de/hpoweb/showterm?id=HP:0000689
